Organism: Homo sapiens
Source: Probes & Drugs

Targets (4):
- ADRA1D (adrenoceptor alpha 1D): biochemical pActivity 6.01
- ADRA1A (adrenoceptor alpha 1A): biochemical pActivity 6.01
- HTR2A (5-hydroxytryptamine receptor 2A): biochemical pActivity 7.59
- ADRA1B (adrenoceptor alpha 1B): biochemical pActivity 6.01

Compound: α1 adrenoceptor-MO-1
